# Cilia: transition zone: MKS module

Organism: Caenorhabditis elegans
Source: WormCat

Genes (7):
- mks-1 (MecKel-Gruber Syndrome (MKS) homolog)
- jbts-14 (Transmembrane protein 237 homolog)
- mks-2 (MecKel-Gruber Syndrome (MKS) homolog)
- mks-6 (C2 domain-containing protein)
- tmem-218 (uncharacterized protein)
- mksr-1 (B9 domain-containing protein 1)
- mksr-2 (B9 domain-containing protein 2)
